Organism: Homo sapiens
Source: CellMarker 2.0
Tissue: Heart
Condition: normal

Marker genes (1):
- TBX5 (T-box transcription factor 5): experiment (PMID 34694888)

Cell type: First heart field cell, Heart
Papers: Sequential Defects in Cardiac Lineage Commitment and Maturation Cause Hypoplastic Left Heart Syndrome. Circulation 2021 (PMID 34694888)
